DUSP10 (Homo sapiens): relations recorded in curated interaction databases

DUSP10 interacts with ACTA2 (IntAct/BioGRID) [PMID 28514442, 33961781]; ACTB (IntAct/BioGRID) [PMID 28514442, 33961781]; ACTBL2 (IntAct/BioGRID) [PMID 28514442, 33961781]; ACTC1 (BioGRID) [PMID 33961781]; ATN1 (IntAct) [PMID 32814053]; BACE2 (IntAct) [PMID 32814053]; C5orf22 (BioGRID) [PMID 28675297]; CASK (IntAct/BioGRID) [PMID 27880917, 28675297]; CDC45 (BioGRID) [PMID 28675297]; CIAO1 (BioGRID) [PMID 28675297]; CMTM6 (IntAct/BioGRID) [PMID 21900206]; CNKSR1 (BioGRID) [PMID 34187934]; CRYAA (IntAct) [PMID 32814053]; CTNNA1 (BioGRID) [PMID 28675297]; DCAF7 (BioGRID) [PMID 28675297]; DICER1 (BioGRID) [PMID 28675297]; DLG1 (BioGRID) [PMID 28675297]; DLG4 (BioGRID) [PMID 28675297]; DNAJC10 (BioGRID) [PMID 28675297]; DYNC1H1 (IntAct) [PMID 32814053]; ECI1 (BioGRID) [PMID 28675297]; EFHD1 (IntAct/BioGRID) [PMID 28514442, 33961781]; ERBB4 (IntAct/BioGRID) [PMID 28065597]; FAAP100 (BioGRID) [PMID 28675297]; FBN2 (BioGRID) [PMID 28675297].
DUSP10 interacts with FBXO3 (BioGRID) [PMID 28675297]; FGFR3 (IntAct) [PMID 32814053]; FHL2 (BioGRID) [PMID 21988832]; FHL3 (BioGRID) [PMID 28675297]; FN1 (BioGRID) [PMID 21988832]; FNDC3B (IntAct/BioGRID) [PMID 32296183]; GOPC (BioGRID) [PMID 28675297]; GRIN2C (IntAct) [PMID 32814053]; GSN (IntAct) [PMID 32814053]; HOXA1 (IntAct/BioGRID) [PMID 32296183]; HRAS (IntAct) [PMID 32814053]; HSPA4L (BioGRID) [PMID 28675297]; HSPBP1 (BioGRID) [PMID 28675297]; HTT (IntAct/BioGRID) [PMID 23275563]; IGF1R (IntAct/BioGRID) [PMID 28065597]; KRTAP3-2 (IntAct/BioGRID) [PMID 32296183]; LIN7C (BioGRID) [PMID 28675297]; LRP1 (BioGRID) [PMID 28675297]; MAPK1 (BioGRID) [PMID 28675297]; MAPK10 (BioGRID/HPRD) [PMID 11359773]; MAPK11 (HPRD) [PMID 11359773]; MAPK14 (BIND/IntAct/BioGRID/HPRD) [PMID 10391943, 11157753, 11359773, 20936779, 28675297]; MAPK3 (HPRD) [PMID 10597297]; MAPK8 (BIND/IntAct/BioGRID/HPRD) [PMID 10391943, 16166642, 28675297, 32296183]; MAPK9 (IntAct/BioGRID) [PMID 11359773, 16288922, 27880917, 28675297, 32296183].
DUSP10 interacts with MPDZ (BioGRID) [PMID 28675297]; MPP7 (BioGRID) [PMID 28675297]; MRE11 (BioGRID) [PMID 28675297]; NUP205 (BioGRID) [PMID 28675297]; OTUD4 (IntAct/BioGRID) [PMID 27880917]; PNMA2 (BioGRID) [PMID 28675297]; PPP2CA (BioGRID) [PMID 28675297]; PPP2R1A (BioGRID) [PMID 28675297]; PPP2R2A (BioGRID) [PMID 28675297]; PPP2R2D (BioGRID) [PMID 28675297]; PPP6R3 (BioGRID) [PMID 28675297]; PRUNE1 (BioGRID) [PMID 28675297]; PTK7 (IntAct/BioGRID) [PMID 28065597]; PTPN2 (BioGRID) [PMID 27432908]; RAD50 (BioGRID) [PMID 28675297]; ROR2 (IntAct/BioGRID) [PMID 28065597]; RPS11 (IntAct/BioGRID) [PMID 21988832]; SAMHD1 (BioGRID) [PMID 28675297]; SKIC2 (BioGRID) [PMID 28675297]; SKIC3 (BioGRID) [PMID 28675297]; SKIC8 (BioGRID) [PMID 28675297]; SLX1A (BioGRID) [PMID 21988832]; SLX1B (BioGRID) [PMID 21988832]; SNX2 (IntAct/BioGRID) [PMID 21988832]; SORL1 (BioGRID) [PMID 28675297].
DUSP10 interacts with SPRR3 (BioGRID) [PMID 28675297]; TAF10 (BIND) [PMID 10391943]; TCOF1 (BioGRID) [PMID 28675297]; TGFBR1 (BIND) [PMID 15761153]; TXNDC9 (BioGRID) [PMID 28675297]; UBQLN1 (IntAct) [PMID 32814053]; UTRN (BioGRID) [PMID 28675297].